Set: staga complex
Species: Homo sapiens
Database: Harmonizome dataset COMPARTMENTS Curated Protein Localization Evidence Scores
Description: A large multiprotein complex that possesses histone acetyltransferase and is involved in regulation of transcription. The composition is similar to that of the SAGA complex; for example, the human complex contains the transcription-transformation cofactor TRRAP, hGCN5L acetylase, novel human ADA-like and SPT-like cofactors, and a subset of TAFs. (Gene Ontology, GO_0030914)
Set type: cellular component
Association: protein-cellular component associations by integrating evidence from manual literature curation
Measurement: association by literature curation

Genes (13):
- TADA1 (transcriptional adaptor 1)
- TAF12 (TATA-box binding protein associated factor 12)
- SUPT3H (SPT3 homolog, SAGA and STAGA complex component)
- TAF6L (TATA-box binding protein associated factor 6 like)
- KAT2A (lysine acetyltransferase 2A)
- TAF5L (TATA-box binding protein associated factor 5 like)
- SUPT7L (SPT7 like, STAGA complex subunit gamma)
- TAF9 (TATA-box binding protein associated factor 9)
- TRRAP (transformation/transcription domain associated protein)
- SAP130 (Sin3A associated protein 130)
- TADA3 (transcriptional adaptor 3)
- TAF10 (TATA-box binding protein associated factor 10)
- TADA2B (transcriptional adaptor 2B)
